Organism: Homo sapiens
Source: Alliance of Genome Resources disease annotations
Evidence codes: IAGP association of genotype and phenotype

Associated genes (1):
- TNFRSF13C (TNF receptor superfamily member 13C): implicated, IAGP

Disease: common variable immunodeficiency 4
A common variable immunodeficiency that has material basis in homozygous mutation in the BAFFR gene (TNFRSF13C), which encodes the B-cell activating factor receptor, on chromosome 22q13.
Identifier: DOID:0081147
Synonyms: ANTIBODY DEFICIENCY DUE TO BAFFR DEFECT; CVID4
Parent terms: is a autosomal recessive disease; is a common variable immunodeficiency
